# Dystonia, Primary

Organism: Homo sapiens
Source: DisGeNET, curated associations
Class: Disease or Syndrome

Associated genes (7):
- TOR1A (torsin family 1 member A): score 0.40; CTD; 1 papers
- THAP1 (THAP domain containing 1): score 0.40; CTD; 1 papers
- GNAL (G protein subunit alpha L): score 0.33; CTD; 1 papers
- GLRA1 (glycine receptor alpha 1): score 0.30; CTD; 1 papers
- ALDH5A1 (aldehyde dehydrogenase 5 family member A1): score 0.30; CTD; 1 papers
- PRKRA (protein activator of interferon induced protein kinase EIF2AK2): score 0.30; CTD; 1 papers
- KMT2B (lysine methyltransferase 2B): score 0.30; CTD; 0 papers

UMLS: C0752203
